negative regulation of motile cilium assembly
Mus musculus, Gene Ontology annotations

Any process that stops, prevents or reduces the frequency, rate or extent of motile cilium assembly.

Identifier: GO:1905504
Parent terms: is a negative regulation of cilium assembly; is a regulation of motile cilium assembly
Regulates: negatively regulates motile cilium assembly
Aspect: biological process
Evidence codes: IEA electronic annotation; ISO sequence orthology

Genes annotated directly (1):
- Rab10 (RAB10, member RAS oncogene family): involved in, IEA; ISO
